Organism: Homo sapiens
Source: miEAA, NPInter mature

microRNAs (11):
- hsa-miR-1207-3p
- hsa-miR-1227-3p
- hsa-miR-1303
- hsa-miR-186-3p
- hsa-miR-193b-3p
- hsa-miR-339-5p
- hsa-miR-4330
- hsa-miR-589-3p
- hsa-miR-634
- hsa-miR-764
- hsa-miR-922

microRNA set: FUNDC2
